Organism: Homo sapiens
Source: TransmiR v3, ChIP-seq

Level 1: binding at a predicted promoter (48):
- hsa-mir-10398
- hsa-mir-106b
- hsa-mir-12136
- hsa-mir-1271
- hsa-mir-1302-10
- hsa-mir-1302-3
- hsa-mir-25
- hsa-mir-3649
- hsa-mir-3679
- hsa-mir-3692
- hsa-mir-3908
- hsa-mir-4503
- hsa-mir-4508
- hsa-mir-4690
- hsa-mir-4706
- hsa-mir-4712
- hsa-mir-4726
- hsa-mir-4734
- hsa-mir-4738
- hsa-mir-4745
- hsa-mir-4746
- hsa-mir-4750
- hsa-mir-4773-2
- hsa-mir-4793
- hsa-mir-5001
- hsa-mir-5087
- hsa-mir-5088
- hsa-mir-5089
- hsa-mir-5188
- hsa-mir-5194
- hsa-mir-548al
- hsa-mir-548o
- hsa-mir-548s
- hsa-mir-5693
- hsa-mir-570
- hsa-mir-607
- hsa-mir-6073
- hsa-mir-626
- hsa-mir-6510
- hsa-mir-6741
- hsa-mir-6810
- hsa-mir-6821
- hsa-mir-6846
- hsa-mir-6859-2
- hsa-mir-7-3
- hsa-mir-759
- hsa-mir-7844
- hsa-mir-93

Level 2: binding at a promoter supported by high-throughput data (43):
hsa-mir-6769a, hsa-mir-3176, hsa-mir-2909, hsa-mir-6894, hsa-mir-7111, hsa-mir-4714, hsa-mir-6859-3, hsa-mir-98, hsa-mir-4781, hsa-mir-4655, hsa-mir-6816, hsa-mir-5587, hsa-mir-1248, hsa-mir-4485, hsa-mir-1255b-2, hsa-mir-6895, hsa-let-7f-2, hsa-mir-4730, hsa-mir-1306, hsa-mir-647, hsa-mir-6801, hsa-mir-301a, hsa-mir-3160-1, hsa-mir-933, hsa-mir-937,
hsa-mir-6806, hsa-mir-30e, hsa-mir-340, hsa-mir-4515, hsa-mir-3655, hsa-mir-3618, hsa-mir-548aw, hsa-mir-1303, hsa-mir-6797, hsa-mir-4438, hsa-mir-548d-1, hsa-mir-3130-2, hsa-mir-454, hsa-mir-1914, hsa-mir-4642, hsa-mir-6866, hsa-mir-30c-1, hsa-mir-151a

Transcription factor: ZNF83 (zinc finger protein 83)
